# muscle cell differentiation

Organism: Caenorhabditis elegans
Source: Gene Ontology annotations
Aspect: biological process
Evidence codes: IGI genetic interaction; IMP mutant phenotype

The process in which a relatively unspecialized cell acquires specialized features of a muscle cell.

Genes annotated directly (3):
- ceh-20 (Homeobox protein ceh-20): involved in, IGI with unc-62 PMID:19643105
- sem-4 (Spalt-like protein sem-4): involved in, IMP PMID:12835398
- unc-62 (Homeobox protein unc-62): involved in, IGI with ceh-20 PMID:19643105; IMP PMID:19643105

Further genes annotated to more specific terms (62):
- aipl-1 (Anaphase-promoting complex subunit 4-like WD40 domain-containing protein)
- atn-1 (Alpha-actinin, sarcomeric)
- ceh-51 (Homeobox protein ceh-51)
- csk-1 (Serine-threonine/tyrosine-protein kinase catalytic domain-containing protein;Tyrosine-protein kinase csk-1)
- cst-1 (Serine/threonine-protein kinase cst-1 37kDa subunit)
- cul-3 (Cullin family profile domain-containing protein;Cullin neddylation domain-containing protein;Cullin-3)
- dgn-1 (Dystroglycan 1)
- dgn-2 (Peptidase S72 domain-containing protein)
- dyb-1 (Dystrobrevin-1)
- dyc-1 (Dystrophin-like protein 1)
- dys-1 (Dystrophin;Dystrophin-1)
- F53E2.2 (Actin-depolymerizing factor 1)
- fer-1 (C2 domain-containing protein;Sperm vesicle fusion protein fer-1)
- fli-1 (Protein flightless-1 homolog)
- hcp-2 (HoloCentric chromosome binding Protein)
- hlh-1 (Myoblast determination protein 1 homolog)
- igdb-1 (Ig-like and fibronectin type-III domain-containing protein 1)
- igdb-2 (Ig-like and fibronectin type-III domain-containing protein 2)
- lit-1 (Serine/threonine kinase NLK)
- mei-1 (Meiotic spindle formation protein mei-1)
- mel-26 (Protein maternal effect lethal 26;Protein roadkill)
- mls-1 (T-box transcription factor mls-1)
- mom-4 (Mitogen-activated protein kinase kinase kinase mom-4)
- mup-2 (Troponin T)
- myo-1 (Myosin-1)
- myo-2 (Myosin-2)
- myo-3 (Myosin-3)
- myo-5 (MYOsin heavy chain structural genes)
- myo-6 (Myosin motor domain-containing protein;Myosin_tail_1 domain-containing protein)
- nmy-3 (Myosin motor domain-containing protein)
- pal-1 (Homeobox protein pal-1)
- pat-10 (EF-hand domain-containing protein)
- pat-3 (Integrin beta pat-3)
- pat-4 (Integrin-linked protein kinase homolog pat-4)
- pat-6 (Paralyzed arrest at two-fold protein 6)
- pfn-2 (Profilin-2)
- pfn-3 (Profilin-3)
- pha-2 (Homeobox protein HEX homolog pha-2)
- rho-1 (Ras-like GTP-binding protein rhoA)
- rnf-5 (E3 ubiquitin ligase rnf-5;RING finger protein 5;RING-type E3 ubiquitin transferase)
- sgn-1 (Sarcoglycan complex subunit protein)
- slo-1 (BK channel;Calcium-activated potassium channel slo-1)
- sorb-1 (SH3 domain-containing protein;Sorbin and SH3 domain-containing protein 1 homolog)
- stn-1 (Syntrophin-1)
- tbx-2 (T-box protein 2)
- tbx-35 (T-box transcription factor tbx-35)
- tmd-2 (Tropomodulin)
- tnt-2 (Troponin T)
- tnt-3 (TropoNin T;Troponin T)
- tnt-4 (Troponin T, skeletal muscle)
- unc-15 (Paramyosin)
- unc-22 (Twitchin;non-specific serine/threonine protein kinase)
- unc-27 (Troponin I 2)
- unc-45 (UNC-45/Cro1/She4 central domain-containing protein)
- unc-52 (Basement membrane proteoglycan;Basement membrane-specific heparan sulfate proteoglycan core protein;Ig-like domain-containing protein)
- unc-54 (Myosin-4)
- unc-78 (Actin-interacting protein 1)
- unc-82 (Protein kinase domain-containing protein)
- unc-89 (Muscle M-line assembly protein unc-89)
- unc-94 (Tropomodulin)
- unc-96 (CRE-UNC-96 protein)
- unc-98 (Zinc finger protein unc-98)

Identifier: GO:0042692
Parent terms: is a cell differentiation; part of muscle structure development
Child terms with annotated genes: muscle cell fate commitment (8); striated muscle cell differentiation (48); muscle cell development (53)
